# glucose uniporter activity (GO:0015304)

Organism: Homo sapiens
Source: miEAA, GO Annotations indirect mature

microRNAs (31):
hsa-miR-3121-5p, hsa-miR-223-3p, hsa-miR-4709-3p, hsa-miR-548h-3p, hsa-miR-4756-5p, hsa-miR-6133, hsa-miR-4510, hsa-miR-106b-5p, hsa-miR-1321, hsa-miR-92a-1-5p, hsa-miR-548as-3p, hsa-miR-548bb-3p, hsa-miR-548ac, hsa-miR-6077, hsa-miR-93-5p, hsa-miR-6873-5p, hsa-miR-766-5p, hsa-miR-548z, hsa-miR-1286, hsa-miR-5000-3p, hsa-miR-6130, hsa-miR-6127, hsa-miR-6771-3p, hsa-miR-6880-5p, hsa-miR-4739,
hsa-miR-4436a, hsa-miR-6129, hsa-miR-548d-3p, hsa-miR-6782-5p, hsa-miR-335-5p, hsa-miR-7106-5p
